Organism: Sus scrofa
Source: Gene Ontology annotations
Aspect: biological process
Evidence codes: ISS sequence or structural similarity

Genes annotated directly (1):
- AMBP (alpha-1-microglobulin/bikunin precursor): involved in, ISS

GO term: cytochrome c metabolic process
The chemical reactions and pathways involving cytochrome c.
Identifier: GO:1903606
Synonyms: cytochrome c metabolism
Parent terms: is a cytochrome metabolic process
